tubulin-tyrosine ligase activity
Xenopus tropicalis, Gene Ontology annotations

Catalysis of the reaction: ATP + detyrosinated alpha-tubulin + L-tyrosine = alpha-tubulin + ADP + phosphate.

Identifier: GO:0004835
Synonyms: tubulinyl-tyrosine ligase activity
Parent terms: is a acid-amino acid ligase activity; is a catalytic activity, acting on a protein
Aspect: molecular function
Evidence codes: IBA biological aspect of ancestor; IEA electronic annotation

Genes annotated directly (1):
- ttl (tubulin tyrosine ligase): enables, IEA; IBA
